# amino acid transport complex

Organism: Macaca mulatta
Source: Gene Ontology annotations
Aspect: cellular component
Evidence codes: IEA electronic annotation

A heteromeric protein complex consisting of a multi-transmembrane spanning subunit (the light chain) and a type II glycoprotein subunit (the heavy chain) that functions to transport amino acids across a plasma membrane.

Genes annotated directly (2):
- SLC3A2 (solute carrier family 3 member 2): part of, IEA
- SLC7A5 (solute carrier family 7 member 5): part of, IEA

Identifier: GO:1990184
Parent terms: is a plasma membrane protein complex
